Disease: frontotemporal dementia and/or amyotrophic lateral sclerosis 3
Species: Homo sapiens
Database: Alliance of Genome Resources disease annotations
Description: An amyotrophic lateral sclerosis that has material basis in mutation in the SQSTM1 gene on chromosome 5q35.
Identifier: DOID:0110068
Synonyms: FTDALS3
Parent terms: is a genetic disease; is a Frontotemporal Dementia and/or Amyotrophic Lateral Sclerosis
Evidence codes: IAGP association of genotype and phenotype

Associated genes (1):
- SQSTM1 (sequestosome 1): implicated, IAGP
